GO term: cytoplasm
Species: Aspergillus nidulans FGSC A4
Database: Gene Ontology annotations
Description: The contents of a cell excluding the plasma membrane and nucleus, but including other subcellular structures.
Identifier: GO:0005737
Parent terms: is a cellular anatomical structure; part of intracellular anatomical structure
Child terms with annotated genes: cytoplasmic ubiquitin ligase complex (3); protein phosphatase type 1 complex (3); cytoplasmic exosome (RNase complex) (9); phagophore assembly site (16); mitochondrion (729); vacuole (184); endoplasmic reticulum (374); endoplasmic reticulum-Golgi intermediate compartment (17); Golgi apparatus (195); cytosol (643); eukaryotic translation initiation factor 2 complex (4); eukaryotic translation initiation factor 2B complex (5); eukaryotic translation initiation factor 3 complex (13); eukaryotic translation elongation factor 1 complex (1); nascent polypeptide-associated complex (2); cytoplasmic microtubule (11); cell cortex (117); alpha,alpha-trehalose-phosphate synthase complex (UDP-forming) (4); acetolactate synthase complex (4); anthranilate synthase complex (1); carbamoyl-phosphate synthase complex (2); protein farnesyltransferase complex (2); Rab-protein geranylgeranyltransferase complex (2); phenylalanine-tRNA ligase complex (2); eukaryotic translation initiation factor 4F complex (5); methionyl glutamyl tRNA synthetase complex (3); glutamate-cysteine ligase complex (2); translation release factor complex (2); membrane coat (29); SNARE complex (15); PAN complex (2); cytoplasmic vesicle (190); N-terminal protein acetyltransferase complex (9); Atg12-Atg5-Atg16 complex (2); proteasome storage granule (16); pICln-Sm protein complex (5); SMN-Sm protein complex (4); Sid2-Mob1 complex (2); urease complex (1); cytoplasmic ribonucleoprotein granule (41); microbody (105); RAVE complex (3); multi-eIF complex (4); tricarboxylic acid cycle heteromeric enzyme complex (7); perinuclear region of cytoplasm (14); signal recognition particle (6); Ski complex (2); phagophore (4); cytosolic translation preinitiation complex (16); WASH complex (1); phosphopantothenoylcysteine decarboxylase complex (2); Myo2p-Vac17p-Vac8p transport complex (1); cytoplasmic region (20); iron-sulfur cluster assembly complex (8); Atg1/ULK1 kinase complex (6); HSP90-CDC37 chaperone complex (1)
Aspect: cellular component
Further genes annotated only to more specific terms: 1763
Evidence codes: EXP inferred from experiment; IBA biological aspect of ancestor; IDA direct assay; IEA electronic annotation; ISS sequence or structural similarity; NAS non-traceable author statement

Genes annotated directly (33):
- AN0641: located in, IDA PMID:23480775
- ANIA_00814 (protein cdc20): located in, IDA PMID:25417844
- ANIA_00906 (karyopherin beta): is active in, IBA | located in, IDA PMID:24376868; IEA
- ANIA_01222 (S-adenosylmethionine synthetase sasA): located in, IDA PMID:22561085
- ANIA_02511 (spindle checkpoint protein MAD2): located in, IDA PMID:19225157
- ANIA_02871 (protein mcnC): is active in, IBA | located in, IDA PMID:18931041; IEA
- ANIA_02999 (isocitrate dehydrogenase (NADP(+)) idpA): located in, IDA PMID:11483612
- ANIA_03112 (protein ugmA): located in, IDA PMID:20211750
- ANIA_03931 (protein pilB): located in, IDA PMID:20693301
- ANIA_04510 (protein fbxA): located in, IDA PMID:22142781
- ANIA_04563 (serine/threonine protein kinase ckiA): is active in, IBA | located in, IDA PMID:22489878
- ANIA_04727 (bifunctional UDP-glucose 4-epimerase/aldose 1-epimerase ugeA): located in, IDA PMID:20211750
- ANIA_04862 (GTPase-activating protein RNA1): located in, IDA PMID:15556859 | is active in, IEA
- ANIA_05015 (protein conJ): located in, IDA PMID:23644150
- ANIA_05529 (serine/threonine protein kinase CBK1): located in, IDA PMID:18832040; IEA
- ANIA_07937 (phosphatidylinositol 4-phosphate-binding protein cipC): is active in, IBA | located in, ISS
- ANIA_08640 (protein conF): is active in, IBA | located in, IDA PMID:23644150
- aspA (septin aspA): located in, IDA PMID:19949047
- aspB (septin aspB): located in, IDA PMID:22247265
- cbpA (protein rcnA): is active in, IBA | located in, IDA PMID:20078882
- creA (transcription factor creA): is active in, IBA; IEA | located in, IDA PMID:23800192
- crzA (protein crzA): located in, IDA PMID:18471095; IEA
- digA (tethering complex subunit PEP3): located in, IDA PMID:11810240
- faa4 (long-chain fatty acid-CoA ligase FAA1): located in, IDA PMID:20354844
- fluG (extracellular developmental signal biosynthesis protein FluG): located in, IDA PMID:7926755; IEA
- fphA (protein fphA): is active in, IBA | located in, IDA PMID:16243030
- hymA (Mo25 family protein hymA): located in, IDA PMID:9928930; IEA | is active in, IEA
- kapA (karyopherin alpha): located in, IDA PMID:24376868; IEA
- katG: located in, IDA PMID:12455692; IEA
- sec23 (GTPase-activating protein SEC23): located in, IDA PMID:19692566; IEA
- tcsA: located in, NAS PMID:10905426; IEA
- veA (sexual development activator VeA): located in, EXP PMID:17163983; EXP PMID:18556559; EXP PMID:19318129; EXP PMID:20816830; 2 more
- velB (protein velB): located in, IDA PMID:18556559; IDA PMID:21152013; IEA

Genes annotated directly: is active in, IBA (557):
aarA, acuE, acuF, acvA, afoC, agaA, alnB, AN10778, AN1805, AN6010, ANIA_00056, ANIA_00080, ANIA_00103, ANIA_00113, ANIA_00119, ANIA_00121, ANIA_00137, ANIA_00139, ANIA_00144, ANIA_00156, ANIA_00215, ANIA_00259, ANIA_00267, ANIA_00282, ANIA_00287,
ANIA_00306, ANIA_00317, ANIA_00377, ANIA_00387, ANIA_00392, ANIA_00394, ANIA_00403, ANIA_00441, ANIA_00446, ANIA_00454, ANIA_00474, ANIA_00490, ANIA_00505, ANIA_00525, ANIA_00529, ANIA_00594, ANIA_00675, ANIA_00681, ANIA_00692, ANIA_00697, ANIA_00699, ANIA_00715, ANIA_00757, ANIA_00848, ANIA_00858,
ANIA_00883, ANIA_00892, ANIA_00927, ANIA_00929, ANIA_01018, ANIA_01056, ANIA_01089, ANIA_01093, ANIA_01157, ANIA_01205, ANIA_01218, ANIA_01272, ANIA_01300, ANIA_01309, ANIA_01322, ANIA_01324, ANIA_01326, ANIA_01333, ANIA_01362, ANIA_01370, ANIA_01383, ANIA_01400, ANIA_01401, ANIA_01418, ANIA_01446,
ANIA_01509, ANIA_01519, ANIA_01595, ANIA_01606, ANIA_01650, ANIA_01665, ANIA_01688, ANIA_01699, ANIA_01730, ANIA_01741, ANIA_01773, ANIA_01858, ANIA_01867, ANIA_01873, ANIA_01891, ANIA_01902, ANIA_01911, ANIA_01912, ANIA_01932, ANIA_01940, ANIA_01965, ANIA_01981, ANIA_01995, ANIA_02008, ANIA_02031,
ANIA_02039, ANIA_02054, ANIA_02068, ANIA_02081, ANIA_02082, ANIA_02087, ANIA_02091, ANIA_02116, ANIA_02128, ANIA_02137, ANIA_02168, ANIA_02198, ANIA_02200, ANIA_02225, ANIA_02230, ANIA_02244, ANIA_02253, ANIA_02264, ANIA_02265, ANIA_02317, ANIA_02389, ANIA_02396, ANIA_02416, ANIA_02427, ANIA_02438,
ANIA_02440, ANIA_02441, ANIA_02447, ANIA_02450, ANIA_02467, ANIA_02469, ANIA_02487, ANIA_02492, ANIA_02503, ANIA_02504, ANIA_02506, ANIA_02509, ANIA_02608, ANIA_02637, ANIA_02761, ANIA_02847, ANIA_02861, ANIA_02874, ANIA_02948, ANIA_02960, ANIA_02967, ANIA_02970, ANIA_02988, ANIA_03005, ANIA_03012,
ANIA_03018, ANIA_03060, ANIA_03061, ANIA_03065, ANIA_03072, ANIA_03084, ANIA_03090, ANIA_03124, ANIA_03132, ANIA_03154, ANIA_03169, ANIA_03170, ANIA_03234, ANIA_03255, ANIA_03299, ANIA_03302, ANIA_03367, ANIA_03384, ANIA_03412, ANIA_03414, ANIA_03450, ANIA_03453, ANIA_03494, ANIA_03495, ANIA_03496,
ANIA_03521, ANIA_03522, ANIA_03570, ANIA_03625, ANIA_03628, ANIA_03646, ANIA_03653, ANIA_03673, ANIA_03687, ANIA_03689, ANIA_03691, ANIA_03739, ANIA_03778, ANIA_03795, ANIA_03798, ANIA_03808, ANIA_03882, ANIA_03919, ANIA_03921, ANIA_03923, ANIA_04080, ANIA_04108, ANIA_04111, ANIA_04169, ANIA_04171,
ANIA_04178, ANIA_04215, ANIA_04279, ANIA_04285, ANIA_04301, ANIA_04303, ANIA_04341, ANIA_04382, ANIA_04384, ANIA_04399, ANIA_04432, ANIA_04433, ANIA_04439, ANIA_04450, ANIA_04453, ANIA_04483, ANIA_04520, ANIA_04546, ANIA_04602, ANIA_04632, ANIA_04637, ANIA_04639, ANIA_04653, ANIA_04706, ANIA_04709,
ANIA_04731, ANIA_04775, ANIA_04776, ANIA_04890, ANIA_04905, ANIA_04935, ANIA_04978, ANIA_04979, ANIA_04980, ANIA_04988, ANIA_04992, ANIA_05012, ANIA_05020, ANIA_05082, ANIA_05092, ANIA_05111, ANIA_05119, ANIA_05124, ANIA_05126, ANIA_05155, ANIA_05270, ANIA_05287, ANIA_05318, ANIA_05327, ANIA_05343,
ANIA_05351, ANIA_05405, ANIA_05444, ANIA_05453, ANIA_05481, ANIA_05483, ANIA_05592, ANIA_05611, ANIA_05644, ANIA_05666, ANIA_05671, ANIA_05674, ANIA_05677, ANIA_05700, ANIA_05718, ANIA_05728, ANIA_05732, ANIA_05744, ANIA_05757, ANIA_05804, ANIA_05822, ANIA_05831, ANIA_05844, ANIA_05866, ANIA_05884,
ANIA_05906, ANIA_05912, ANIA_05927, ANIA_05934, ANIA_06040, ANIA_06049, ANIA_06055, ANIA_06068, ANIA_06086, ANIA_06133, ANIA_06179, ANIA_06182, ANIA_06185, ANIA_06188, ANIA_06190, ANIA_06191, ANIA_06233, ANIA_06250, ANIA_06251, ANIA_06288, ANIA_06304, ANIA_06339, ANIA_06362, ANIA_06365, ANIA_06394,
ANIA_06484, ANIA_06499, ANIA_06508, ANIA_06522, ANIA_06563, ANIA_06587, ANIA_06609, ANIA_06648, ANIA_06659, ANIA_06715, ANIA_06717, ANIA_06739, ANIA_06761, ANIA_06789, ANIA_06796, ANIA_06803, ANIA_06813, ANIA_06880, ANIA_06906, ANIA_06978, ANIA_06985, ANIA_07005, ANIA_07029, ANIA_07030, ANIA_07113,
ANIA_07123, ANIA_07164, ANIA_07185, ANIA_07288, ANIA_07320, ANIA_07321, ANIA_07324, ANIA_07335, ANIA_07432, ANIA_07471, ANIA_07481, ANIA_07491, ANIA_07502, ANIA_07504, ANIA_07554, ANIA_07563, ANIA_07572, ANIA_07576, ANIA_07604, ANIA_07678, ANIA_07686, ANIA_07726, ANIA_07737, ANIA_07745, ANIA_07783,
ANIA_07884, ANIA_07899, ANIA_07917, ANIA_07999, ANIA_08002, ANIA_08010, ANIA_08023, ANIA_08053, ANIA_08075, ANIA_08092, ANIA_08155, ANIA_08187, ANIA_08188, ANIA_08210, ANIA_08213, ANIA_08222, ANIA_08255, ANIA_08258, ANIA_08261, ANIA_08494, ANIA_08525, ANIA_08526, ANIA_08553, ANIA_08554, ANIA_08579,
ANIA_08654, ANIA_08712, ANIA_08718, ANIA_08733, ANIA_08798, ANIA_08800, ANIA_08836, ANIA_08847, ANIA_08849, ANIA_08862, ANIA_08886, ANIA_08909, ANIA_08985, ANIA_08988, ANIA_09038, ANIA_09051, ANIA_09060, ANIA_09101, ANIA_09105, ANIA_09159, ANIA_09179, ANIA_09244, ANIA_09299, ANIA_09304, ANIA_09305,
ANIA_09315, ANIA_09320, ANIA_09356, ANIA_09410, ANIA_09421, ANIA_09464, ANIA_09513, ANIA_10054, ANIA_10071, ANIA_10082, ANIA_10126, ANIA_10138, ANIA_10156, ANIA_10188, ANIA_10193, ANIA_10217, ANIA_10222, ANIA_10251, ANIA_10257, ANIA_10298, ANIA_10299, ANIA_10325, ANIA_10351, ANIA_10379, ANIA_10421,
ANIA_10429, ANIA_10462, ANIA_10464, ANIA_10480, ANIA_10535, ANIA_10546, ANIA_10564, ANIA_10586, ANIA_10619, ANIA_10627, ANIA_10651, ANIA_10691, ANIA_10695, ANIA_10718, ANIA_10753, ANIA_10760, ANIA_10807, ANIA_10834, ANIA_10839, ANIA_10849, ANIA_10880, ANIA_10895, ANIA_10937, ANIA_10993, ANIA_11023,
ANIA_11070, ANIA_11090, ANIA_11117, ANIA_11135, ANIA_11156, ANIA_11164, ANIA_11168, ANIA_11218, ANIA_11227, anxc4, apdG, apyA, arfA, artA, asqK, benA, bimA, bimB, bimG, bipA, camA, capA, casA, cmkA, cnaA,
cpcC, creC, creD, cysA, cysB, cysF, dcl2, dcn1, dspD, easA, end3, erg27, fadA, fbp1, fen1, fgaCat, fhpA, frdA, ganB, gisB, hdaA, hem13, hsp70, hsp78, imeB,
isa1, isn1, ivoA, kin28, kipA, kipB, klpA, lys9, lysA, mdpJ, metE, metG, mpkB, mpkC, mrd1, myoA, nimE, nimT, nimX, nudC, osm1, pabaA, palF, pan1, phoC,
pkiA, plkA, prxA, ptcG, pyrABCN, qutG, qutR, rad7, ramB, rcoA, rom2, sac6, sfaD, sidC, sidD, sod4, stcE, stcT, stt4, swoH, tom1, tor, trpB, tubA, tubB,
tubC, ubaA, ugp1, uncA, uncB, ypdA, zpr1

Genes annotated directly: located in, IEA (472):
aah1, aciA, aclA, acuD, adi1, ala1, ampp, AN0122, AN10230, AN10233, AN11010, AN1270, AN3055, AN4259, AN5954, AN5994, AN7461, AN7540, AN8861, ANIA_00043, ANIA_00046, ANIA_00057, ANIA_00059, ANIA_00112, ANIA_00163,
ANIA_00184, ANIA_00228, ANIA_00239, ANIA_00240, ANIA_00242, ANIA_00253, ANIA_00255, ANIA_00271, ANIA_00381, ANIA_00395, ANIA_00405, ANIA_00450, ANIA_00571, ANIA_00573, ANIA_00643, ANIA_00705, ANIA_00706, ANIA_00767, ANIA_00777, ANIA_00843, ANIA_00889, ANIA_00922, ANIA_00936, ANIA_00978, ANIA_00984,
ANIA_01013, ANIA_01059, ANIA_01161, ANIA_01177, ANIA_01245, ANIA_01288, ANIA_01297, ANIA_01325, ANIA_01380, ANIA_01396, ANIA_01407, ANIA_01445, ANIA_01521, ANIA_01524, ANIA_01545, ANIA_01639, ANIA_01662, ANIA_01710, ANIA_01780, ANIA_01823, ANIA_01851, ANIA_01853, ANIA_01875, ANIA_01904, ANIA_01957,
ANIA_01973, ANIA_01980, ANIA_02000, ANIA_02014, ANIA_02030, ANIA_02057, ANIA_02063, ANIA_02080, ANIA_02139, ANIA_02149, ANIA_02153, ANIA_02213, ANIA_02222, ANIA_02261, ANIA_02263, ANIA_02269, ANIA_02277, ANIA_02304, ANIA_02343, ANIA_02436, ANIA_02480, ANIA_02491, ANIA_02516, ANIA_02733, ANIA_02734,
ANIA_02738, ANIA_02751, ANIA_02756, ANIA_02759, ANIA_02918, ANIA_02986, ANIA_02998, ANIA_03026, ANIA_03029, ANIA_03056, ANIA_03058, ANIA_03059, ANIA_03062, ANIA_03070, ANIA_03098, ANIA_03134, ANIA_03147, ANIA_03173, ANIA_03223, ANIA_03318, ANIA_03411, ANIA_03413, ANIA_03424, ANIA_03449, ANIA_03459,
ANIA_03493, ANIA_03594, ANIA_03656, ANIA_03657, ANIA_03696, ANIA_03701, ANIA_03702, ANIA_03706, ANIA_03748, ANIA_03759, ANIA_03821, ANIA_03825, ANIA_03849, ANIA_03866, ANIA_03897, ANIA_03916, ANIA_03964, ANIA_04015, ANIA_04027, ANIA_04033, ANIA_04043, ANIA_04066, ANIA_04073, ANIA_04076, ANIA_04086,
ANIA_04087, ANIA_04217, ANIA_04218, ANIA_04236, ANIA_04250, ANIA_04274, ANIA_04323, ANIA_04430, ANIA_04462, ANIA_04463, ANIA_04505, ANIA_04530, ANIA_04547, ANIA_04580, ANIA_04585, ANIA_04772, ANIA_04838, ANIA_04872, ANIA_04957, ANIA_04993, ANIA_05008, ANIA_05014, ANIA_05041, ANIA_05127, ANIA_05157,
ANIA_05185, ANIA_05199, ANIA_05224, ANIA_05356, ANIA_05402, ANIA_05438, ANIA_05441, ANIA_05443, ANIA_05526, ANIA_05536, ANIA_05544, ANIA_05589, ANIA_05602, ANIA_05607, ANIA_05616, ANIA_05646, ANIA_05662, ANIA_05668, ANIA_05698, ANIA_05713, ANIA_05731, ANIA_05789, ANIA_05793, ANIA_05800, ANIA_05817,
ANIA_05839, ANIA_05865, ANIA_05878, ANIA_05909, ANIA_05915, ANIA_05950, ANIA_05979, ANIA_05985, ANIA_05992, ANIA_06006, ANIA_06007, ANIA_06037, ANIA_06039, ANIA_06046, ANIA_06060, ANIA_06070, ANIA_06075, ANIA_06080, ANIA_06082, ANIA_06090, ANIA_06111, ANIA_06215, ANIA_06217, ANIA_06244, ANIA_06266,
ANIA_06330, ANIA_06334, ANIA_06338, ANIA_06363, ANIA_06403, ANIA_06526, ANIA_06544, ANIA_06564, ANIA_06577, ANIA_06591, ANIA_06599, ANIA_06604, ANIA_06618, ANIA_06629, ANIA_06679, ANIA_06700, ANIA_06735, ANIA_06779, ANIA_06847, ANIA_06898, ANIA_06902, ANIA_06912, ANIA_06920, ANIA_06922, ANIA_06988,
ANIA_07000, ANIA_07037, ANIA_07106, ANIA_07143, ANIA_07200, ANIA_07283, ANIA_07435, ANIA_07451, ANIA_07480, ANIA_07492, ANIA_07600, ANIA_07628, ANIA_07671, ANIA_07676, ANIA_07679, ANIA_07701, ANIA_07736, ANIA_07746, ANIA_07760, ANIA_07993, ANIA_07995, ANIA_08044, ANIA_08055, ANIA_08074, ANIA_08095,
ANIA_08171, ANIA_08183, ANIA_08191, ANIA_08214, ANIA_08224, ANIA_08246, ANIA_08268, ANIA_08291, ANIA_08418, ANIA_08491, ANIA_08563, ANIA_08664, ANIA_08704, ANIA_08705, ANIA_08723, ANIA_08782, ANIA_08831, ANIA_08844, ANIA_08853, ANIA_08879, ANIA_08957, ANIA_09061, ANIA_09090, ANIA_09157, ANIA_09192,
ANIA_09241, ANIA_09446, ANIA_09467, ANIA_09481, ANIA_10060, ANIA_10061, ANIA_10068, ANIA_10175, ANIA_10178, ANIA_10214, ANIA_10215, ANIA_10313, ANIA_10407, ANIA_10409, ANIA_10454, ANIA_10497, ANIA_10508, ANIA_10533, ANIA_10551, ANIA_10594, ANIA_10667, ANIA_10686, ANIA_10719, ANIA_10747, ANIA_10769,
ANIA_10780, ANIA_10832, ANIA_10878, ANIA_10940, ANIA_10987, ANIA_11007, ANIA_11052, ANIA_11250, ANIA_11500, ANIA_11568, aps2, apsB, argB, argEF, arp6, atg12, atg17, atg18, atg3, atg5, ausY, bro1, cap2, ccr4, cef1,
cfd1, cnxG, cnxH, coaT, cpr6, cprA, csnA, csnB, csnC, csnD, csnF, csnG, csnH, culA, cwc22, cwc26, cwc27, dbp5, ded1, dhh1, dph3, dph4, dph5, dps1, EFM6,
efm7, egd1, enoA, erdS, erg12, fes1, fprA, gatA, gcy1, get3, glr1, gpdA, hat1, hcr1, hsp88, hsp90, hsv2, ipp1, isy1, kexB, kfsA, kin1, lia1, maiA, manA,
mri1, mvp1, nap1, nbp35, ncs2, nip1, nmrA, nst1, ntf2, nudI, otaA, pab1, pacC, pacG, pan2, pan3, pex7, pre1, pre2, pre3, pre4, pre5, pre8, pre9, prp28,
prp46, prs2, prt1, pup2, rad5, rex3, rna14, rny1, rpl16a, rps0, rps1, rps21, rpt1, rpt3, rpt4, rsmA, rtc5, S10a, samB, sC, schA, sebA, sec24, sec53, sha1,
sld2, snf7, snx4, ssdA, sskB, sti1, sts1, swoF, tah18, teaA, thiA, tif1, tif32, tif35, tif6, trm44, trr1, UBI4, vp16, vps27, xkiA, yaf9

Genes annotated directly: is active in, IBA | located in, IEA (143):
- adB (adenylosuccinate synthase)
- adk1 (adenylate kinase ADK1)
- alcB
- alcC
- AN0369
- AN4404
- ANIA_00130 (tRNA(Phe) (4-demethylwyosine(37)-C(7)) aminocarboxypropyltransferase)
- ANIA_00135 (uncharacterized protein)
- ANIA_00191 (Elongator subunit ELP4)
- ANIA_00226 (putative ubiquitin conjugating enzyme (UbcC))
- ANIA_00354 (3-deoxy-7-phosphoheptulonate synthase aroG)
- ANIA_00409 (leucine-rich repeat domain-containing protein)
- ANIA_00428 (putative lysyl-tRNA synthetase)
- ANIA_00436 (ubiquitin-protein ligase RMD5)
- ANIA_00463 (guanine nucleotide exchange factor DCK1)
- ANIA_00629 (glutathione S-transferase)
- ANIA_00646 (putative regulator of nonsense transcripts)
- ANIA_00731 (Mpv17/PMP22 family protein)
- ANIA_00763 (protein vps3)
- ANIA_00846 (uncharacterized protein)
- ANIA_00862 (tubulin-binding prefolding complex subunit GIM3)
- ANIA_00926 (karyopherin-beta family protein kapC)
- ANIA_01092 (glutamine amidotransferase subunit DUG3)
- ANIA_01167 (uncharacterized protein)
- ANIA_01247 (Mpv17/PMP22 family protein)
- ANIA_01568 (FGGY-family carbohydrate kinase)
- ANIA_01629 (putative GTPase activating protein for Arf)
- ANIA_01711 (ribosome-binding protein NMD3)
- ANIA_01751 (tRNA methyltransferase TRM7)
- ANIA_01913 (lysine--tRNA ligase KRS1)
- ANIA_01931 (stromal membrane-associated protein)
- ANIA_02061 (uncharacterized protein)
- ANIA_02120 (karyopherin kapJ)
- ANIA_02150 (proline--tRNA ligase)
- ANIA_02294 (Elongator subunit ELP3)
- ANIA_03022 (putative tubulin-specific chaperone c)
- ANIA_03464 (protein-L-isoaspartate O-methyltransferase)
- ANIA_03589 (dynactin subunit 2)
- ANIA_03721 (kinesin family protein)
- ANIA_03779 (putative exopolyphosphatase)
- ANIA_03824 (phenylalanine--tRNA ligase subunit alpha)
- ANIA_03840 (tetrahydrofolate synthase)
- ANIA_03846 (ornithine decarboxylase)
- ANIA_04038 (translation initiation factor eIF5B)
- ANIA_04082 (glycogenin)
- ANIA_04085 (protein phosphatase 2A structural subunit TPD3)
- ANIA_04536 (serine/threonine-protein kinase)
- ANIA_04543 (putative S-adenosylmethionine-dependent methyltransferase)
- ANIA_04561 (protein phnB)
- ANIA_04584 (D-tyrosyl-tRNA(Tyr) deacylase)
- ANIA_04616 (protein ssz1)
- ANIA_04655 (putative iron-sulfur cofactor synthesis protein (Isu1))
- ANIA_04963 (formin-binding protein HOF1)
- ANIA_05031 (malate dehydrogenase mdhB)
- ANIA_05215 (tRNA (34-2'-O)-methyltransferase regulator RTT10)
- ANIA_05482 (Ran GTPase)
- ANIA_05531 (putative tubulin-specific chaperone)
- ANIA_05701 (3-deoxy-7-phosphoheptulonate synthase aroF)
- ANIA_05711 (ribosome biogenesis protein TSR3)
- ANIA_05774 (ECM29 family proteasome component)
- ANIA_05820 (cystathionine beta-synthase CYS4)
- ANIA_05913 (zinc-dependent alcohol dehydrogenase)
- ANIA_05999 (carbamoyl-phosphate synthase (glutamine-hydrolyzing) CPA2)
- ANIA_06045 (copper chaperone CCS1)
- ANIA_06253 (phenylalanine--tRNA ligase)
- ANIA_06368 (arginine--tRNA ligase)
- ANIA_06399 (C1 family peptidase)
- ANIA_06570 (putative Snf1 kinase complex beta-subunit Gal83)
- ANIA_06626 (Mpv17/PMP22 family protein)
- ANIA_06695 (protein nmdA)
- ANIA_06711 (ribose phosphate diphosphokinase subunit PRS1)
- ANIA_06875 (kinesin family protein)
- ANIA_07017 (YggS family pyridoxal phosphate enzyme)
- ANIA_07104 (protein yak1)
- ANIA_07108 (TDA10 family protein)
- ANIA_07258 (Mpv17/PMP22 family protein)
- ANIA_07479 (asparagine--tRNA ligase DED81)
- ANIA_07577 (ubiquitin-conjugating enzyme E2)
- ANIA_07625 (inositol-3-phosphate synthase INO1)
- ANIA_07704 (WD repeat PLAP family protein)
- ANIA_08038 (putative R3H domain protein)
- ANIA_08080 (PRX5-like subfamily peroxiredoxin)
- ANIA_08121 (phosphoribosylformylglycinamidine synthase)
- ANIA_08173 (IMPACT family protein)
- ANIA_08203 (glutamine-dependent NAD(+) synthetase)
- ANIA_08288 (SacI domain and endonuclease/exonuclease/phosphatase family protein)
- ANIA_08860 (nucleoside triphosphates FAP7)
- ANIA_09083 (adenine phosphoribosyltransferase APT1)
- ANIA_09290 (Mpv17/PMP22 family protein)
- ANIA_09398 (snoRNA-binding rRNA-processing protein ENP1)
- ANIA_10010 (decapping enzyme complex catalytic subunit DCP2)
- ANIA_10170 (YchF/Obg family ATPase)
- ANIA_10273 (glutathione S-transferase family protein)
- ANIA_10355 (putative GTPase activating protein (Gyp3))
- ANIA_10358 (zinc-dependent alcohol dehydrogenase)
- ANIA_10437 (Nif3-like dinuclear metal center hexameric protein)
- ANIA_10442 (putative Rho guanyl nucleotide exchange factor)
- ANIA_10450 (tRNA (guanine-N2-)-methyltransferase)
- ANIA_10475 (tryptophan--tRNA ligase WRS1)
- ANIA_10515 (putative serine/threonine protein kinase)
- ANIA_10540 (dipeptidyl-peptidase III)
- ANIA_10556 (ubiquitin-ubiquitin ligase UFD2)
- ANIA_10561 (small nuclear ribonucleoprotein-associated protein)
- ANIA_10562 (peptide-methionine-S-sulfoxide reductase)
- ANIA_10721 (RNA methylation protein TRM112)
- ANIA_10771 (L-threonylcarbamoyladenylate synthase)
- ANIA_10792 (putative RING finger domain protein)
- ANIA_10837 (amidophosphoribosyltransferase)
- aromA
- atg7
- BNA1
- bna5-1 (kynureninase)
- bna5-2
- cdcA (phosphoprotein phosphatase CDC14)
- clu1
- cpa-1
- csnE (protein csnE)
- dbp2
- ddi1
- dre2
- egd2
- fyv10
- glnA (glutamate--ammonia ligase)
- grrA
- kae1 (tRNA N6-adenosine threonylcarbamoyltransferase)
- los1
- mde1 (methylthioribulose 1-phosphate dehydratase MDE1)
- mpg1
- nudF (dynein regulator nudF)
- phzA (protein ppzA)
- rrd1
- sakA (mitogen-activated protein kinase hogA)
- sip5 (protein sip5)
- sitA (protein sitA)
- skpA (SCF ubiquitin ligase subunit skpA)
- ste20
- stm1 (putative telomere and ribosome associated protein Stm1)
- tma22 (putative RNA binding protein Tma22)
- trm5 (tRNA (guanine) methyltransferase)
- uba4
- ura6 (uridylate kinase ura6)
- uvsJ
- yphA (tyrosine phosphatase family protein)

Genes annotated directly: located in, IEA | is active in, IEA (8):
ANIA_10182, ANIA_05116, ANIA_02051, ANIA_04265, ANIA_06651, pre6, tif34, int6

Genes annotated directly: is active in, IEA (14):
ANIA_07695 ANIA_08751 ANIA_06732 pkaA acoB ANIA_07567 sec13 ANIA_05778 ANIA_03451 ANIA_04189 ANIA_05973 ANIA_00879 hosA ANIA_04861

Genes annotated directly: is active in, IBA; IEA | located in, IEA (6):
ANIA_01364 ANIA_05717 ANIA_08874 ANIA_11125 rrd2 snf4

Genes annotated directly: located in, IEA; ISS (19):
- AN10433
- AN4452-2
- AN5812
- AN8748
- atg13
- atg26 (UDP-glucose:sterol glycosyltransferase)
- bcp1
- bud32 (serine/threonine protein kinase BUD32)
- dph1 (2-(3-amino-3-carboxypropyl)histidine synthase DPH1)
- dph2
- dus3 (tRNA dihydrouridine synthase DUS3)
- napA
- pgkA (phosphoglycerate kinase pgkA)
- pgmB
- pno1
- sfh5 (protein sfh5)
- sodA
- treB
- trm10 (tRNA (guanine(9)-N(1))-methyltransferase)

Genes annotated directly: is active in, IBA; IEA (7):
- alkB (oxidoreductase, 2OG-Fe(II) oxygenase family)
- ANIA_01340 (polyadenylate-binding protein)
- ANIA_04492 (proteasome regulatory particle lid subunit RPN11)
- ANIA_04830 (phosphopantothenate--cysteine ligase CAB2)
- ANIA_05494 (serine/threonine protein kinase chkA)
- ANIA_10088 (putative protein phosphatase PP1 regulatory subunit Sds22)
- mipA

Genes annotated directly: is active in, IEA | located in, IEA (4):
- ANIA_10195 (valine--tRNA ligase)
- ANIA_10701 (CDP-diacylglycerol-serine O-phosphatidyltransferase)
- cpcB (guanine nucleotide-binding protein subunit beta)
- pbsA

Genes annotated directly: is active in, IBA | located in, IEA; ISS (10):
- alcA
- ANIA_06866 (chorismate mutase ARO7)
- atg1 (serine/threonine protein kinase ATG1)
- atg4
- be1
- cdc123 (cell proliferation protein CDC123)
- cysD
- hulA
- rmt2 (protein-arginine N5-methyltransferase)
- svf1

Shown not to apply (2):
- ANIA_06462 (M20 family metallopeptidase): is active in, IBA
- ANIA_06640 (M20 family metallopeptidase): is active in, IBA
